# amyloid precursor protein metabolic process

Organism: Danio rerio
Source: FishEnrichr library Phenotype GeneRIF Predicted zscore
Set type: genes predicted for the term from their co-expression with genes already linked to it

Genes (68):
adgrg1, apln, atp6v0ca, bmp2b, ccdc136b, ccr7, cdx1a, cdx4, chd5, cisha, clstn1, cntn1b, cplx2a, crhb, crispld2, cxcl18b, dpy30, eif1axb, eno2, epha4a, ext2, foxc1b, furina, gata2a, gja1b,
gja4, hdac3, her1, hsf4, hspb1, il7r, itga2b, itga6b, klf4, mbpa, mitfa, mlc1, msgn1, msna, mtbl, mtmr8, ndrg4, otx2a, oxt, pik3cd, pmela, rab11a, rab5aa, rest, ripply1,
rpl22, s100b, sfrp5, slc17a7a, slc1a2b, slc24a5, slc35c1, slc4a4a, smad3b, snap25a, spry4, tmsb4x, tp63, tspan36, ucn1, wt1a, zap70, zbtb4
